Organism: Xenopus tropicalis
Source: Gene Ontology annotations
Aspect: biological process
Evidence codes: IBA biological aspect of ancestor; IEA electronic annotation

Genes annotated directly (1):
- umps (uridine monophosphate synthetase): acts upstream of or within, IEA | involved in, IBA

Further genes annotated to more specific terms (8):
cad dhodh LOC116407971 uck1 uck2 uckl1 upp1 upp2

GO term: UMP biosynthetic process
The chemical reactions and pathways resulting in the formation of UMP, uridine monophosphate.
Identifier: GO:0006222
Synonyms: UMP anabolism; UMP biosynthesis; UMP formation; UMP synthesis
Parent terms: is a pyrimidine ribonucleoside monophosphate biosynthetic process; is a pyrimidine ribonucleotide biosynthetic process; is a UMP metabolic process
Child terms with annotated genes: 'de novo' UMP biosynthetic process (3); UMP salvage (6)
